Organism: Mus musculus
Source: miEAA, miRTarBase mature

microRNAs (7):
- mmu-miR-15a-5p
- mmu-miR-19b-3p
- mmu-miR-223-3p
- mmu-miR-3060-3p
- mmu-miR-425-5p
- mmu-miR-5101
- mmu-miR-758-3p

microRNA set: Daam1
